Organism: Mus musculus
Source: Enrichr library WikiPathways 2024 Mouse
Set type: genes taking part in a curated pathway
Resource: https://www.wikipathways.org/

Genes (41):
Apaf1 Bad Bag4 Bak1 Bcl2 C1qa C1qb C1qc C1ra C1s1 C2 C3ar1 C4b C5ar1 Casp3 Casp9 Cdc42 Cdkn1a Cdkn1b Cdkn1c Cyct Cr2 Gadd45a Cycs Hc
Map2k4 Map3k1 Map3k9 Mapk10 Mapk13 Nfkb1 Nfkbie Pcna Tdp2 Tnf Tnfrsf1b Tnk2 Traf1 Traf2 Traf3 Traf6

Gene list: Oxidative Damage Response WP1496
